Organism: Mus musculus
Source: ChIP-Atlas target genes
Method: ChIP-seq peaks within 1 kb of the transcription start site, averaged over public experiments; at most 1,000 genes are listed

Genes ranked by mean peak score (1000):
Mtf2, Khdrbs1, Zfp113, Smarce1, Tes, Epc1, Trmt44, Pdia4, Hspa9, Etv6, Ccng2, Mboat2, Zscan2, Cox20, Trim28, Clcn4, Zfp146, Abl1, BC004004, Plxnb1, Cdk5r1, Zfp810, Hsph1, Kansl2, Laptm4a,
Smim3, Srsf7, Cnpy2, Afap1, Vash2, Ncoa5, Rfc3, Usp22, Nradd, Xrcc5, Ttyh3, Ppdpf, Sfpq, Zfp553, Mcm7, Ap4m1, Ctxn1, Xrn2, Itgb1, Phykpl, Hnrnpab, Smo, Tia1, Rnf44, Zfp524,
Fiz1, Ddx5, Tecr, S1pr2, Nme1, Klhl24, Parp16, Plcg1, Ylpm1, Cacybp, Rala, Nr1d1, Gadd45a, Npas4, Ireb2, Arih1, Rtn4, Limd2, Hrh1, Atg9b, Ywhaq, Zfp775, Rnf38, Atxn7l2, Baz1b,
Harbi1, Atg13, Ercc6, Cep120, Cfl1, Klf7, Smarcc1, Ptov1, Qrfp, Arid2, Nupr2, Cirbp, Dgcr8, Vwa2, Ywhag, Snn, Pdia3, Catsper2, Tjp2, Ftsj1, Actb, Zfp668, Tnpo1, Zc3h6, Zbtb25,
Zbtb1, Pex11g, Tmem41b, Ip6k2, Trib1, Ptma, H4c11, Lrrc58, Fbxl19, Cnih4, Asf1a, Fnbp4, Caprin1, Slc29a2, Zfp428, Prkra, Ivns1abp, Hsd17b7, Cacnb3, Bnip2, Tmem132a, Stap2, Mpnd, Pik3r3, Dhx8,
Zfp560, Ppp1r18, Cers3, Smarcd1, Ifnar1, Cct2, Cacng2, Rbm15b, Ppia, Fubp1, Dnajb4, Trmt2a, Ranbp1, Ppp1r14b, Ube2i, Vgll4, Hnrnph1, Lrrc8a, Zfp637, Gtf2ird1, Oard1, Nfya, Mmp11, Chchd10, Kif20a,
Brd8, Crip2, Cldn4, Chordc1, Arhgdia, Ccdc34, Pnrc1, Fam168b, Trp53inp2, Gemin4, Dbil5, Cabyr, Rnf4, Ubl5, Homer3, Fbxl12, Kif23, Syncrip, Plscr3, Nuak1, Ilf3, Srsf3, Nfatc3, Midn, Tet3,
Adissp, Smarca2, Rpusd2, Narf, Svop, Zfp873, Marchf5, Cpeb3, Slc25a27, Cyp39a1, Hr, Zfp358, Ago1, Ppil3, Nif3l1, Acot1, Tuba1a, Csnk1e, Fblim1, Megf9, Fam89b, Tmem210, Oaz2, Ncs1, 2200002D01Rik,
Ypel1, Fasn, Traf6, Echdc3, Smarcad1, Eif4g2, Dync1i2, Tead2, Zfp68, Ccnj, Dpp3, Llgl1, Zkscan1, Edrf1, Ckap2, Ppp4r1, Hmgb1, Gramd4, Dsg3, Marcksl1, Oasl1, Sinhcaf, Plin3, Ninl, Gins1,
Neurl4, 2810408A11Rik, Scrt1, Wbp1, Zfp292, Csde1, Fnbp1l, Cacfd1, Mbd3, Tubb5, Fam222b, Esrp1, Tra2a, Cbx1, Thbs1, Rtbdn, Fzd2, Zfta, Ctbp1, Brwd1, Nono, Myo1b, Tnfrsf21, Spast, Myadm,
Ano8, Hyal2, Mtx2, Cmtr2, Bcl2l11, Plpp2, Paip2, Dnpep, Zfp326, Phf14, Casp2, Rnf224, Dact3, Sspn, Tax1bp3, Emc6, Srsf4, Amn1, Kdm2b, 2610008E11Rik, Ccar1, Kctd15, Glra1, Zfp821, Rps21,
Bfar, Zbtb3, Bach1, Tmem44, Zfp184, Wrap53, Trp53, Asprv1, Lpar6, Flna, Gdpd1, Vangl2, Eif4a1, Prorp, Ctc1, Tubb2b, Xkr7, Nf2, Zfp90, Pcif1, H4c8, Asmt, Tpk1, Gpat4, Dars2,
Coasy, Pfkfb3, Ccdc9b, Creb1, Nsun6, Kif3c, Arl5b, Tor1a, Prdx6, Snrpa, BC024978, Hmgcll1, Mmgt2, Lrrc75a, Aff4, Ttc3, Rab11b, Pigp, Lsp1, H4f16, Ube3d, Gpcpd1, Tra2b, Rps6ka4, Marchf6,
Cxadr, Ntmt1, Hnrnpa3, Ppme1, C2cd3, Tiam1, Mafb, Tmem63b, Pkm, Niban2, Mrpl14, Hnrnpdl, Enoph1, Slc50a1, Raly, Dgcr6, Cdkn2aip, Clcf1, Rps6ka2, Osbpl9, Camsap1, Pum2, Pbld2, Hnrnph3, Vps37a,
Cnot7, Uqcc6, Bclaf1, Sun2, Cdca4, Cnot6, Skap2, S100a10, Slc4a11, Ints15, Tnrc18, Dlgap4, Lzts2, Msra, Dync1li2, Stag3, Gpc2, Ptpn14, Ezh2, Tdg, Sema4c, Fmn1, Utp3, Rcn2, Nudt3,
Ptprk, Ccdc88c, N4bp2, Rmi1, Hnrnpk, H60c, Lpp, Ccni, 2010109A12Rik, Calm2, Prdx2, Luc7l, Atp5mc3, Vav2, Jkamp, Zbtb17, Rbm6, Gemin7, Rps9, Neurl2, Ctsa, Brd3, Efna4, AI661453, Cimip3,
Tgif2, Zbtb8os, Rbbp4, Tpbg, Dlg1, Mtcl2, Ess2, Gpx2, Rtkn, Hes6, Gabpb1, Adnp, Barhl1, Taf4, Syne3, Vstm2l, Mideas, Zcchc14, Mrps10, Saxo6, Matcap1, Nap1l4, Cald1, Rgs12, Txndc12,
Btf3l4, Tmsb10, Slc25a25, Hnrnpf, E2f1, H3f3a, Bri3, Zfp781b, Zfp277, Gm3055, Dock4, Fem1c, Eif4e3, Mtdh, Ubtd2, Mex3b, Atp9a, Klhdc10, Vezf1, Tcf4, Nras, Zfp46, Cpne2, Rpl10, Fam168a,
Zswim6, Chmp7, Tfap4, Cyth2, Zfand5, Pbrm1, Rbm4b, Kdm6b, Hmgn1, Krtcap3, Krt14, Eif4h, Timp2, Fmnl2, Sh3tc2, Sh3pxd2b, Ago2, Pcgf3, Cab39, Phyhd1, Cavin3, Anapc4, Pheta1, Zfp558, Proser1,
Pak1, Nhlrc3, Cbx3, Fra10ac1, Zfand3, Syt8, Man1b1, Ly6a, Ldlrad3, Bcar3, Hdac7, Elmo2, Rbbp6, Mprip, Igsf9, Arid1b, Smarca4, Adrm1, Ly6c1, Rps15, Vtcn1, Vps72, Serinc2, Mical3, Tbc1d31,
Lonrf1, Kif20b, Iqsec3, Bbs2, Tgif1, Msantd4, Fbln1, Atat1, Avl9, Dnaja1, Dhx9, Socs3, Zscan12, Dusp18, 4921536K21Rik, Trp53i11, Ing1, Gm9222, Frmd4a, Ptbp2, Polr3k, Pacc1, Rab30, Baz2b, Zbtb6,
Siah1a, Mex3c, Ctnna1, Epc2, Srsf2, Mybbp1a, Cep170b, Chmp1b, Stmn1, Slc3a2, H2bc27, Dhx30, Arhgef1, Wdfy3, Spin1, Hnrnpa1, Cd59a, Cbx5, Hnrnpm, Arhgef19, Gdpd5, Ereg, Slc38a10, Sf3b1, Stk40,
Sbk1, Pacsin3, Tmem95, Celsr1, Zfp397, Ss18l1, Psma7, Zfp341, Prkd3, Pde12, L3hypdh, Tspan9, Ctnnal1, Map4k4, Csrnp2, Polb, Slc6a6, Rrm2, Fosl2, Fhdc1, Slc68a2, Cdr2, Kdm7a, Hdgf, Klk9,
Sox11, Slc1a4, Scand1, Cnbd2, Dab2ip, Rps19, Rab14, Aox4, Snrpg, Sh3rf2, Ndufv1, Tceanc, Lzts1, Morc2a, Mad1l1, Slc38a2, Cilk1, Crmp1, Rpl7a, Poln, Med22, Haus3, Utp18, Panx1, Neu2,
Mbtd1, Kmt5b, Ptp4a1, Kansl1, Grhl2, Aptx, Nol4, Rsbn1, Mthfd2l, Lrrc8b, Hnrnpd, Nr4a2, Impa2, Idh1, Ulk2, Set, Hnrnpr, Chchd2, Zfp697, Gpsm1, Hacd3, Pan2, M6pr, Nol11, Irgq,
Ctcf, Klhdc2, Uspl1, Pdss1, Rnasel, Rbl1, Ndc1, Limd1, Zc2hc1a, Nrde2, Hbp1, Cd59b, Sphk2, Tbc1d19, Cyth1, 1110002E22Rik, Fgd4, Atp10d, Clca4b, Zfp408, Cpe, Rbpj, Pdik1l, Fbxo32, Bcl7a,
Tcf12, Tmem270, Kif26b, Cttnbp2nl, Ttc21b, Hoxc10, Smad3, Peli1, Bcl9, Znhit1, Samd14, Plod3, Nsmaf, Impdh1, Psma6, Cish, Bsdc1, Zfp606, Marcks, Maco1, Adpgk, Stard9, Anapc15, Rbm12, Prdm15,
Cpne1, Ubqln2, Fdft1, Or14a257, Psmd5, Ppp1r37, Gtf3a, Fubp3, 5730455P16Rik, Sipa1l3, Psmd14, Krt42, Kansl1l, Dsc3, Tbcc, Cmtm3, Adamts7, Tmem98, Psmb6, Susd6, Gm14137, Dipk1a, Mapk6, Cbx2, Setd2,
Ddx3x, Acads, Amotl1, Sec63, Dele1, 2410002F23Rik, Sh2b2, Tma16, Kdm3a, Cbx4, Tmem131l, Gdf11, Med16, Dhx34, Cdc42se2, Zfp644, Dusp4, Cmpk1, Phc2, Bcl2l1, Ydjc, Rest, Ccdc116, Fads1, Crlf1,
Top1, Trp53inp1, Lpin1, Clip2, Slc25a1, Arl14ep, Atrnl1, Bbs5, Ash2l, Litaf, Fabp5, Hnrnpa2b1, Fam227b, Dtwd1, Ccdc150, Rab2a, Zfp661, Ulk1, Mrps5, Usp6nl, Tmie, Ska2, Prr11, Pcbp1, Als2cl,
Cct4, Daam1, Commd3, Srrt, Pkig, Lrp5, Ints9, Hmbox1, Grip1, Smarca5, Padi3, Zbtb26, Spag4, Sdccag8, Rbm39, Rabgap1, Cep170, Nxn, Nadk, Mdfi, Pofut1, Plagl2, Tcte3, Dynlt2a2, Ermardl1,
Dynlt2a3, Xpo7, Mrpl30, Mitd1, Ccdc71l, Ngef, Agrn, Vopp1, Slc66a2, Nagk, Srsf10, Ncln, Tnnt3, Rpl13a, Ppip5k2, Lrfn4, Gin1, Etv4, Zfp451, Leo1, Dhx15, Atxn7l3b, Sumo2, Ltbp1, Flrt3,
Gmcl1, Ddx6, Afdn, Abi1, Psmg3, Bdh1, Tmeff1, Slc4a7, Grk5, Znrf1, Plet1, Ankrd10, Trappc2b, Rbm25, Etl4, Ube2g1, Ppp4r3b, Pak6, Stk38, Serinc4, Ing4, Hypk, Carm1, Antxr2, Rigi,
Il1rl2, Ftl1, Arhgef2, Fads2, Nudcd2, Mat2b, Hmmr, Zfp386, Dvl3, Brd1, Syvn1, Mapk8, Dpagt1, Arhgap42, Trit1, Sfxn3, Ahcyl1, Wiz, Sec11a, Ppic, Nsfl1c, Tmem63a, Kcnh4, Ccin, Cdc25a,
Zfp62, Wdr55, Mettl9, Dlx1, Nadsyn1, Ilf2, Dhcr7, Pdcl, Filip1l, Ctif, Pcnx3, Map3k11, Ints12, Gstcd, Snap25, Tcp1, Mrpl18, Cnn3, Ccar2, Rbm41, Dcaf4, Rangap1, Oga, Fhip2a, Ran,
Bola1, Vars1, D17H6S56E-5, Kmt2b, H13, Ube2d1, Tmem39b, Yeats2, Tomm7, Cacul1, Bptf, Hspbp1, Nfix, Zfp518b, Zc3hav1l, Sap30, Pde7a, Wsb1, Ehmt1, Wipi2, Rtf1, Edem1, Spata1, Nde1, Gng5,
Atp8b1, Palm3, Zfp786, Tulp4, Pip4p2, Nisch, Smpd2, Ppil6, D16Ertd472e, Fam220a, Cybc1, Atrx, Polr2m, Celsr3, Smchd1, Cdca7l, Acly, Slc39a9, Hectd4, Erh, Adar, Stx16, Rxra, Pmepa1, Mrps18c,
Ift140, Helq, Cramp1, Tmed4, Spon2, Srsf6, Krt8, Dyrk1b, Banp, Dcakd, Acp2, Trp53bp2, Sirt6, Klf11, Ankrd24, Acot7, Prpf18, Myo1e, Mndal, Dot1l, Atf2, Zmynd8, Maml1, Lrp6, Scoc,
Rhobtb3, Nfe2l2, Cntrl, Gsk3b, Slc37a1, Zfp647, Prrc2b, Matr3, Zfp128, Rad54l2, Ppp1r2, Drg2, Dnajb5, Ehmt2, Tmem86a, Gpbp1l1, Slc2a4, Macf1, Phactr4, Osmr, Nnt, Ndst1, Foxp1, Anp32e, Zfp335,
Scrn2, Mex3a, Rtf2, Hectd1, Brms1, 1110004F10Rik, Zfp24, Sec16a, Hoxb9, Ccdc88a, Raf1, Ncapd2, Ncam1, Mrpl51, Zfp157, Wdr82, Tmem147, Pou2f2, Txnl4b, Hspb2, Esyt2, Dhx38, Cryab, Arhgef37, Zfp566

Factor: Sox11 (SRY (sex determining region Y)-box 11)
